Organism: Homo sapiens
Source: Gene Ontology annotations
Aspect: biological process
Evidence codes: IBA biological aspect of ancestor; IDA direct assay; IEA electronic annotation; IMP mutant phenotype; ISS sequence or structural similarity; TAS traceable author statement

Genes annotated directly (23):
- B3GALT6 (beta-1,3-galactosyltransferase 6): involved in, IMP PMID:23664118
- B3GAT1 (beta-1,3-glucuronyltransferase 1): involved in, IBA
- B3GAT2 (beta-1,3-glucuronyltransferase 2): involved in, IBA
- B3GAT3 (beta-1,3-glucuronyltransferase 3): acts upstream of or within, IDA PMID:21763480 | involved in, IMP PMID:25893793; IBA
- CHPF (chondroitin polymerizing factor): involved in, IDA PMID:12716890; IDA PMID:12761225; IDA PMID:41298522; IBA
- CHPF2 (chondroitin polymerizing factor 2): involved in, IDA PMID:18316376; IDA PMID:41298522; IBA
- CHST11 (carbohydrate sulfotransferase 11): involved in, IDA PMID:11056388; TAS
- CHST12 (carbohydrate sulfotransferase 12): involved in, IDA PMID:10781601; TAS
- CHST13 (carbohydrate sulfotransferase 13): involved in, IDA PMID:12080076; TAS
- CHST15 (carbohydrate sulfotransferase 15): involved in, TAS
- CHST3 (carbohydrate sulfotransferase 3): involved in, IMP PMID:15215498; IDA PMID:9883891; TAS; IBA; 1 more
- CHST7 (carbohydrate sulfotransferase 7): involved in, IDA PMID:10781596; TAS; IBA
- CHST9 (carbohydrate sulfotransferase 9): involved in, TAS
- CHSY1: acts upstream of or within, IDA PMID:11514575 | involved in, IDA PMID:12716890; IBA; IEA
- CHSY3: involved in, IMP PMID:41298522; IBA; IEA
- CSGALNACT1: involved in, IDA PMID:11514575; IDA PMID:12163485; TAS; IBA; 2 more
- CSGALNACT2: involved in, IDA PMID:11788602; TAS PMID:11788602; TAS; IBA; 1 more
- PXYLP1 (2-phosphoxylose phosphatase 1): involved in, IMP PMID:24425863; IBA
- SLC35B2 (solute carrier family 35 member B2): involved in, IMP PMID:35325049
- UGDH (UDP-glucose 6-dehydrogenase): involved in, ISS; IEA
- UST (uronyl 2-sulfotransferase): involved in, TAS
- XYLT1 (xylosyltransferase 1): involved in, IMP PMID:17189265; IBA
- XYLT2 (xylosyltransferase 2): involved in, IMP PMID:17189265; IMP PMID:26027496; IBA

Further genes annotated to more specific terms (1):
- B4GALT7 (beta-1,4-galactosyltransferase 7)

GO term: chondroitin sulfate proteoglycan biosynthetic process
The chemical reactions and pathways resulting in the formation of chondroitin sulfate proteoglycans, which consist of a core protein linked to a chondroitin sulfate glycosaminoglycan. The chondroitin sulfate chain is composed of the repeating disaccharide unit beta-(1,4)-D-glucuronic acid-beta-(1,3)-N-acetyl-D-galactosamine, the latter of which can be O-sulfated. Chondroitin sulfate chains are covalently linked to serine/threonine residues (O-linked) of the core protein via a tetrasaccharide linker sequence (xylose-galactose-galactose-glucuronate).
Identifier: GO:0050650
Synonyms: chondroitin sulfate proteoglycan anabolism; chondroitin sulfate proteoglycan biosynthesis; chondroitin sulfate proteoglycan formation; chondroitin sulfate proteoglycan synthesis; chondroitin sulphate proteoglycan biosynthesis; chondroitin sulphate proteoglycan biosynthetic process
Parent terms: is a proteoglycan biosynthetic process; is a chondroitin sulfate proteoglycan metabolic process; is a protein O-linked glycosylation via xylose
Child terms with annotated genes: glycosaminoglycan-protein linkage region biosynthetic process (4)
